OXYPERTINE
Homo sapiens, Probes & Drugs

Targets (18):
- ADORA3 (adenosine A3 receptor): biochemical pActivity 4.7
- ADRA2A (adrenoceptor alpha 2A): cellular pActivity 5.13
- ADRA2B (adrenoceptor alpha 2B): biochemical pActivity 6.6
- ADRA2C (adrenoceptor alpha 2C): biochemical pActivity 5.85
- ADRB1 (adrenoceptor beta 1): biochemical pActivity 4.58
- CHRNA4 (cholinergic receptor nicotinic alpha 4 subunit): biochemical pActivity 4.57
- DRD2 (dopamine receptor D2): biochemical pActivity 6.04
- HRH1 (histamine receptor H1): biochemical pActivity 5.72; cellular pActivity 6.19
- HTR1A (5-hydroxytryptamine receptor 1A): cellular pActivity 6.82
- HTR2A (5-hydroxytryptamine receptor 2A): cellular pActivity 6.39
- HTR2B (5-hydroxytryptamine receptor 2B): cellular pActivity 6.92
- HTR2C (5-hydroxytryptamine receptor 2C): biochemical pActivity 6.31
- KCNH2 (potassium voltage-gated channel subfamily H member 2): biochemical pActivity 5.82
- NR1I2 (nuclear receptor subfamily 1 group I member 2): biochemical pActivity 6.58
- PDE4D (phosphodiesterase 4D): biochemical pActivity 5.01
- PTGS2 (prostaglandin-endoperoxide synthase 2): biochemical pActivity 4.58
- SLC6A2 (solute carrier family 6 member 2): biochemical pActivity 4.85
- SLC6A3 (solute carrier family 6 member 3): biochemical pActivity 5.64
